GO term: activin receptor binding
Species: Gallus gallus
Database: Gene Ontology annotations
Description: Binding to an activin receptor.
Identifier: GO:0070697
Parent terms: is a transmembrane receptor protein serine/threonine kinase binding
Child terms with annotated genes: type I activin receptor binding (1); type II activin receptor binding (1)
Aspect: molecular function
Evidence codes: IBA biological aspect of ancestor

Genes annotated directly (1):
- CFC1 (cripto, FRL-1, cryptic family 1): enables, IBA

Further genes annotated to more specific terms (2):
- INHBA (inhibin beta A subunit)
- SMAD6 (SMAD family member 6)
